Organism: Homo sapiens
Source: miEAA, NPInter mature

microRNAs (23):
hsa-miR-1197 hsa-miR-1207-3p hsa-miR-1249-3p hsa-miR-1251-5p hsa-miR-129-2-3p hsa-miR-129-5p hsa-miR-133a-3p hsa-miR-133b hsa-miR-15b-5p hsa-miR-16-1-3p hsa-miR-195-3p hsa-miR-221-3p hsa-miR-296-3p hsa-miR-342-3p hsa-miR-34a-3p hsa-miR-34c-3p hsa-miR-424-5p hsa-miR-449a hsa-miR-449b-3p hsa-miR-497-3p hsa-miR-503-3p hsa-miR-532-3p hsa-miR-615-3p

microRNA set: TPRN
